Organism: Gallus gallus
Source: Gene Ontology annotations
Aspect: biological process
Evidence codes: IBA biological aspect of ancestor; IEA electronic annotation

Genes annotated directly (3):
- DALRD3 (DALR anticodon binding domain containing 3): involved in, IBA; IEA
- SARS1 (seryl-tRNA synthetase 1): involved in, IEA
- METTL6 (methyltransferase like 6): involved in, IEA

GO term: tRNA C3-cytosine methylation
The process whereby a cytosine in a tRNA is methylated at position 3 of the cytosine.
Identifier: GO:0106217
Parent terms: is a tRNA methylation
